Organism: Nakaseomyces glabratus CBS 138
Source: Gene Ontology annotations
Aspect: biological process
Evidence codes: IEA electronic annotation

Genes annotated directly (3):
- CAGL0I04422g: acts upstream of or within, IEA
- CAGL0J08998g: acts upstream of or within, IEA
- CBF3D: acts upstream of or within, IEA

Further genes annotated to more specific terms (12):
CAGL0E06138g, CAGL0F06589g, CAGL0F07689g, CAGL0G03773g, CAGL0I06402g, CAGL0I09812g, CAGL0J04906g, CAGL0J05346g, CAGL0K06325g, CAGL0K09570g, CAGL0L10780g, FEN1

GO term: nuclear envelope organization
A process that is carried out at the cellular level which results in the assembly, arrangement of constituent parts, or disassembly of the nuclear envelope.
Identifier: GO:0006998
Synonyms: nuclear envelope organisation
Parent terms: is a membrane organization; part of nucleus organization; part of endomembrane system organization
Child terms with annotated genes: nuclear membrane organization (13)
